# trunk mesoderm

Organism: Drosophila melanogaster
Source: FlyBase phenotype annotations (phenotypic class, or the anatomical structure affected)

Region of mesoderm of that forms a layer interior to the ectoderm of the germ band (Campos-Ortega and Hartenstein, 1997). Following its invagination during ventral furrow formation in stages 6 and 7, it remains a coherent structure with no morphologically apparent subdivisions, apart from transient metamery during stage 9, until stage 11 (Campos-Ortega and Hartenstein, 1997). Its cells divide following invagination and it loses its epithelial integrity, forming a monolayer of cuboidal cells by stage 9 (Campos-Ortega and Hartenstein, 1997). A further division happens during stage 10 leading to two distinct layers by stage 11 (Campos-Ortega and Hartenstein, 1997).

Genes whose perturbation gives this phenotype (1):
- pbl (pebble): pbl<5> PMID:15128661

Further genes annotated to more specific terms (31):
- Alk (Anaplastic lymphoma kinase)
- dl (dorsal)
- dpp (decapentaplegic)
- emc (extra macrochaetae)
- eya (eyes absent)
- foi (fear-of-intimacy)
- hh (hedgehog)
- hkb (huckebein)
- htl (heartless)
- if (inflated)
- jeb (jelly belly)
- LanB1 (LanB1)
- LanB2 (Laminin B2)
- mys (myospheroid)
- N (Notch)
- pcs (parcas)
- pnr (pannier)
- pnt (pointed)
- polo (polo)
- scw (screw)
- shn (schnurri)
- sna (snail)
- sr (stripe)
- srp (serpent)
- stumps (stumps)
- tin (tinman)
- tkv (thickveins)
- tld (tolloid)
- tor (torso)
- twi (twist)
- wg (wingless)

Identifier: FBbt:00000128
Synonyms: mesoderm of the germ layer
Parent terms: is a developing embryonic structure; is a primordium; part of germ band; part of mesoderm
Child terms with annotated genes: somatic trunk mesoderm (6); visceral trunk mesoderm (26); cardiogenic mesoderm (7)
